5'-(N(7)-methyl 5'-triphosphoguanosine)-[mRNA] diphosphatase activity
Candida albicans SC5314, Gene Ontology annotations

Catalysis of the reaction: a 5'-end (N2,N2,N7-trimethyl 5'-triphosphoguanosine)-ribonucleoside in mRNA + H2O = a 5'-end diphospho-ribonucleoside in mRNA + 2 H+ + N7-methyl-GMP. Can also use (N7-methyl 5'-triphosphoguanosine)-ribonucleoside in mRNA as a substrate.

Identifier: GO:0140932
Synonyms: m(7)GpppN m(7)GMP phosphohydrolase activity; m(7)GpppX diphosphatase activity; m(7)GpppX pyrophosphatase activity
Parent terms: is a pyrophosphatase activity
Aspect: molecular function
Evidence codes: IEA electronic annotation

Genes annotated directly (1):
- CAALFM_C701190WA (5'-(N(7)-methyl 5'-triphosphoguanosine)-(mRNA) diphosphatase): enables, IEA
